# triglyceride-rich lipoprotein particle clearance

Organism: Rattus norvegicus
Source: Gene Ontology annotations
Aspect: biological process
Evidence codes: ISO sequence orthology; ISS sequence or structural similarity

The process in which a triglyceride-rich lipoprotein particle is removed from the blood via receptor-mediated endocytosis and its constituent parts degraded.

Genes annotated directly (2):
- Lipa (lipase A, lysosomal acid type): acts upstream of or within, ISO
- Apoe (apolipoprotein E): involved in, ISS; ISO

Further genes annotated to more specific terms (5):
- Apoc3 (apolipoprotein C3)
- Apoc1 (apolipoprotein C1)
- Apoc2 (apolipoprotein C2)
- Lipc (lipase C, hepatic type)
- Lmf1 (lipase maturation factor 1)

Identifier: GO:0071830
Parent terms: is a plasma lipoprotein particle clearance
Child terms with annotated genes: chylomicron remnant clearance (6); intermediate-density lipoprotein particle clearance (1)
